Organism: Homo sapiens
Source: DSigDB
Evidence: PubChem bioassay activity

Targets (2):
- PTBP1 (polypyrimidine tract binding protein 1)
- DRD1 (dopamine receptor D1): Potency 2.3108 uM

Compound: nipecotic acid
